mitotic sister chromatid cohesion, centromeric (GO:0071962)
Homo sapiens, miEAA, GO Annotations indirect mature

microRNAs (191):
hsa-let-7b-5p, hsa-miR-101-5p, hsa-miR-106b-5p, hsa-miR-122-5p, hsa-miR-1229-3p, hsa-miR-1247-3p, hsa-miR-125a-3p, hsa-miR-126-5p, hsa-miR-1275, hsa-miR-128-3p, hsa-miR-1281, hsa-miR-129-5p, hsa-miR-1304-3p, hsa-miR-1307-3p, hsa-miR-130a-3p, hsa-miR-130b-3p, hsa-miR-140-3p, hsa-miR-142-3p, hsa-miR-143-5p, hsa-miR-148b-5p, hsa-miR-150-5p, hsa-miR-155-5p, hsa-miR-17-5p, hsa-miR-181a-5p, hsa-miR-181b-5p,
hsa-miR-181c-5p, hsa-miR-181d-5p, hsa-miR-192-5p, hsa-miR-193b-3p, hsa-miR-194-3p, hsa-miR-197-3p, hsa-miR-1976, hsa-miR-20a-5p, hsa-miR-20b-5p, hsa-miR-21-5p, hsa-miR-2115-5p, hsa-miR-215-3p, hsa-miR-215-5p, hsa-miR-216a-3p, hsa-miR-2276-3p, hsa-miR-26b-5p, hsa-miR-27a-3p, hsa-miR-27b-3p, hsa-miR-29b-1-5p, hsa-miR-301a-3p, hsa-miR-301b-3p, hsa-miR-302c-5p, hsa-miR-3129-3p, hsa-miR-3135b, hsa-miR-3143,
hsa-miR-3147, hsa-miR-3149, hsa-miR-3168, hsa-miR-3170, hsa-miR-3183, hsa-miR-324-5p, hsa-miR-330-3p, hsa-miR-342-5p, hsa-miR-3616-5p, hsa-miR-3652, hsa-miR-3663-5p, hsa-miR-3666, hsa-miR-3680-3p, hsa-miR-3681-3p, hsa-miR-370-5p, hsa-miR-371a-5p, hsa-miR-371b-5p, hsa-miR-372-5p, hsa-miR-373-5p, hsa-miR-374c-5p, hsa-miR-3929, hsa-miR-3934-5p, hsa-miR-3977, hsa-miR-4263, hsa-miR-4264,
hsa-miR-4278, hsa-miR-4279, hsa-miR-4295, hsa-miR-4315, hsa-miR-4323, hsa-miR-4422, hsa-miR-4423-5p, hsa-miR-4425, hsa-miR-4430, hsa-miR-4447, hsa-miR-4472, hsa-miR-4477a, hsa-miR-4478, hsa-miR-4485-5p, hsa-miR-450b-5p, hsa-miR-4525, hsa-miR-4539, hsa-miR-454-3p, hsa-miR-4638-5p, hsa-miR-4651, hsa-miR-4664-5p, hsa-miR-4665-5p, hsa-miR-4716-5p, hsa-miR-4722-3p, hsa-miR-4723-3p,
hsa-miR-4723-5p, hsa-miR-4724-5p, hsa-miR-4758-3p, hsa-miR-4790-5p, hsa-miR-4795-3p, hsa-miR-4797-3p, hsa-miR-4799-5p, hsa-miR-496, hsa-miR-500b-3p, hsa-miR-5010-5p, hsa-miR-504-3p, hsa-miR-507, hsa-miR-516a-3p, hsa-miR-516b-3p, hsa-miR-5190, hsa-miR-519d-3p, hsa-miR-520d-5p, hsa-miR-524-5p, hsa-miR-543, hsa-miR-548ao-5p, hsa-miR-548at-5p, hsa-miR-548av-3p, hsa-miR-548ax, hsa-miR-548az-5p, hsa-miR-548g-3p,
hsa-miR-548t-5p, hsa-miR-557, hsa-miR-5572, hsa-miR-5583-5p, hsa-miR-5584-3p, hsa-miR-5585-5p, hsa-miR-5587-5p, hsa-miR-5693, hsa-miR-5698, hsa-miR-573, hsa-miR-576-5p, hsa-miR-593-5p, hsa-miR-600, hsa-miR-6073, hsa-miR-608, hsa-miR-6131, hsa-miR-616-5p, hsa-miR-625-5p, hsa-miR-632, hsa-miR-6499-3p, hsa-miR-6501-5p, hsa-miR-655-3p, hsa-miR-6727-3p, hsa-miR-6728-3p, hsa-miR-6737-5p,
hsa-miR-6741-3p, hsa-miR-6747-3p, hsa-miR-6747-5p, hsa-miR-6756-5p, hsa-miR-6766-5p, hsa-miR-6769b-3p, hsa-miR-6773-3p, hsa-miR-6778-3p, hsa-miR-6782-5p, hsa-miR-6789-5p, hsa-miR-6801-5p, hsa-miR-6812-5p, hsa-miR-6814-5p, hsa-miR-6816-3p, hsa-miR-6819-5p, hsa-miR-6824-5p, hsa-miR-6825-5p, hsa-miR-6843-3p, hsa-miR-6848-3p, hsa-miR-6855-5p, hsa-miR-6870-5p, hsa-miR-6874-3p, hsa-miR-6879-3p, hsa-miR-6890-3p, hsa-miR-6894-5p,
hsa-miR-7106-5p, hsa-miR-7111-3p, hsa-miR-7111-5p, hsa-miR-7154-3p, hsa-miR-7158-3p, hsa-miR-7162-5p, hsa-miR-744-3p, hsa-miR-764, hsa-miR-765, hsa-miR-766-5p, hsa-miR-767-5p, hsa-miR-7847-3p, hsa-miR-8080, hsa-miR-891a-3p, hsa-miR-92a-2-5p, hsa-miR-93-5p
